bis(5'-adenosyl)-hexaphosphatase activity
Macaca mulatta, Gene Ontology annotations

Catalysis of the reaction: P1-P6-bis(5'-adenosyl) hexaphosphate + H2O = AMP + adenosine 5'-pentaphosphate.

Identifier: GO:0034431
Synonyms: AP(6)A hydrolase activity; AP-6-A hydrolase activity; AP6A hydrolase activity; diadenosine 5',5'''-P1,P6-hexaphosphate hydrolase activity
Parent terms: is a pyrophosphatase activity
Aspect: molecular function
Evidence codes: IEA electronic annotation

Genes annotated directly (2):
- LOC695959 (diphosphoinositol polyphosphate phosphohydrolase 3-beta): enables, IEA
- NUDT10 (nudix hydrolase 10): enables, IEA
